# PUSL1

Organism: Homo sapiens
Source: miEAA, NPInter mature

microRNAs (6):
hsa-miR-3184-3p, hsa-miR-326, hsa-miR-330-3p, hsa-miR-331-3p, hsa-miR-423-5p, hsa-miR-874-3p
